Term: skeletal system
Species: Homo sapiens
Database: TISSUES (Jensen lab), knowledge channel; confidence from 1 to 5
Description: The bodily system that consists of the bones, their associated cartilages, and the joints, and supports and protects the body, produces blood cells, and stores minerals.
Identifier: BTO:0001486
Parent terms: part of whole body
Child terms with annotated genes: bone (70); bone marrow (901); cartilage (54); spinal column (46); skeletal muscle (540)
Aspect: BrendaTissueOBO

Genes annotated directly: confidence 4, UniProtKB-RC (1530):
61E3.4.4-001, A1BG, A2M, A8MZD0_HUMAN, AATF, ABCA10, ABCC5, ABLIM1, ABRAXAS2, ACAD10, ACADSB, ACAN, ACAP1, ACAP2, ACE, ACKR1, ACO2, ACP1, ACSL6, ACTA1, ACTA2, ACTN2, ACTR2, ADAM17, ADAM9,
ADAMDEC1, ADAMTS13, ADAMTSL4, ADCY7, ADD2, ADGRF5, ADGRG6, ADGRL4, ADHFE1, ADSL, ADTRP, AEBP1, AFM, AGAP2, AGT, AHCYL1, AHI1, AHSG, AK1, AKAP13, ALB, ALCAM, ALDH1L2, ALPK2, AMBP,
AMOTL1, AMZ2, ANGPT1, ANGPTL3, ANGPTL6, ANK1, ANKRD1, ANKRD2, ANKRD23, ANKRD9, ANKS1A, ANO5, ANPEP, ANXA3, AOC3, AP2M1, AP4B1, APCS, APEX1, APEX2, APIP, APLP1, APMAP, APOA1, APOA2,
APOB, APOBEC2, APOC2, APOC3, APOC4, APOD, APOE, APOF, APOH, APOL1, APP, APPBP2, AQP1, AQP7, ARF4, ARG1, ARHGAP11A, ARHGAP15, ARHGAP19, ARHGAP25, ARHGAP29, ARHGAP4, ARHGAP45, ARHGEF6, ARHGEF7,
ARL11, ARL17A, ARL17B, ARL5B, ARL6IP1, ARL6IP5, ARLN, ARMCX3, ARPC4, ARPC4-TTLL3, ART1, ART3, ARV1, ASAH1, ASAP1, ASB10, ASB12, ASB5, ASB7, ASGR2, ASMTL, ASPN, ASXL2, ATAD1, ATAD5,
ATF1, ATP13A1, ATP1B4, ATP2A1, ATP2B1, ATP2B2, ATP5MK, ATP6V1C1, ATP6V1G1, ATP8A1, ATRAID, ATRN, AVL9, AZGP1, B2M, B2R4A9_HUMAN, B3GNT2, BACE2, BAD, BAZ2B, BBIP1, BBX, BCAM, BCAN, BCHE,
BCKDHA, BCL6, BCL7C, BCLAF1, BGN, BHLHE40, BIN1, BKGD, BLTP2, BLVRA, BMP5, BMP6, BMS1, BMX, BNIP3L, BOP1, BPIFA1, BPIFB1, BPNT1, BRD3, BROX, BST1, BTBD8, BTD, BZW1,
BZW2, C16orf89, C18orf32, C1D, C1QA, C1R, C1RL, C1S, C2CD3, C3, C4A, C4BPA, C4BPB, C5, C6, C7, C8A, C8B, C9, C9orf78, CA11, CA3, CACNA1S, CACNA2D1, CACNB1,
CACNG1, CACYBP, CALCR, CALML6, CAMK2B, CAMP_HUMAN, CAPG, CASQ1, CASQ2, CAV3, CBX3, CCDC14, CCDC28B, CCDC85B, CCL14, CCL28, CCL8, CCN2, CCN5, CCND2, CCNH, CCNL1, CCNL2, CCT5, CCT8,
CD109, CD14, CD163, CD164, CD247, CD302, CD34, CD36, CD44, CD63, CD99L2, CDADC1, CDC123, CDC23, CDH13, CDH15, CDH5, CDH6, CDHR5, CDKN2D, CEACAM1, CECR2, CELF1, CENPN, CEP295,
CEP57, CEPT1, CETP, CFAP95, CFB, CFH, CFHR1, CFI, CFL2, CFP, CGRRF1, CHEK1, CHGA, CHI3L1, CHI3L2, CHL1, CHMP1A, CHMP2A, CHMP5, CHRNA10, CHST7, CILP, CISD1, CKAP5, CLCN4,
CLCN6, CLDN10, CLEC12A, CLEC3A, CLEC3B, CLINT1, CLK1, CLPP, CLPX, CLTC, CLTCL1, CLTRN, CLU, CMBL, CMSS1, CMTR1, CMYA5, CNDP1, CNST, CNTN1, CNTN2, CNTN3, CNTN4, COA7, COL1A1,
COL22A1, COL24A1, COL27A1, COL2A1, COL5A2, COL6A3, COL9A2, COL9A3, COLQ, COMP, COPS2, COQ10A, COQ3, COQ8A, COX18, COX4I1, COX6B1, COX7A1, COX7C, CP, CPA3, CPB2, CPN2, CPNE9, CPQ,
CPSF7, CPT1B, CR1L, CREBL2, CREBZF, CRHR2, CRNN, CRTAC1, CRYAB, CSF1R, CSPG4, CSPP1, CSRP3, CST3, CSTA, CTC1, CTDSPL2, CTR9, CTSD, CTSK, CTSL, CUEDC2, CUL4B, CUL7, CUL9,
CUTC, CWC27, CX3CL1, CXCL11, CXCL13, CYRIB, CYSTM1, DAG1, DAZAP2, DBH, DBN1, DBNDD2, DCAF5, DCLRE1A, DCLRE1C, DCPS, DDOST, DEDD, DEFA4, DEFB1, DELE1, DENND4A, DEPDC7, DES, DFFA,
DGCR2, DGKD, DGKZ, DHCR24, DHRS4, DHRS7, DHX34, DHX38, DIP2A, DIRAS3, DKK3, DLGAP5, DLX5, DMAC2, DNA2, DNAAF2, DNAJB11, DNMBP, DNTTIP1, DOCK2, DOCK5, DOK4, DOK5, DPEP2, DPH6,
DPP4, DSC2, DSG2, DTNB, DUSP13B, DUSP16, DVL3, DYNLT1, DYSF, E2F3, EAF1, EAF2, EAPP, ECH1, ECI2, ECM1, EDEM1, EEF1G, EFR3A, EFTUD2, EHHADH, EIF1AD, EIF2AK1, EIF3B, EIF3E,
EIF3J, EIF3K, EIF4A1, EIF4A2, EIF4A3, EIF6, EMC1, EMC2, EN2, ENO3, ENPEP, ENTPD5, EPOR, EPRS1, EPYC, ERAP2, ERCC5, ERH, ESCO1, ESPL1, ESRP1, ESRRG, ETFB, ETFRF1, ETV3,
EVA1B, EVI2B, EXOC1, EXOC4, EXOSC7, EYA4, F11, F12, F13A1, F13B, F2, F5, F8, F8WBD0_HUMAN, FABP3, FAM120A, FAM3C, FAM50A, FAP, FARP1, FAT2, FBP2, FBXO32, FCGBP, FCHO2,
FCN2, FCN3, FCRL3, FDPS, FEM1A, FEM1C, FETUB, FGA, FGB, FGFR1, FGFRL1, FGG, FGL2, FHL1, FHL2, FHL3, FILIP1, FILIP1L, FKBP3, FLI1, FLII, FLNB, FLNC, FLT3, FLT4,
FMNL1, FMO2, FN1, FNIP1, FOXO4, FPR1, FPR2, FREM2, FSTL1, FUNDC2, FXYD2, FXYD5, FYCO1, GAA, GALNT12, GAMT, GANAB, GAS2, GATA1, GBF1, GCN1, GCSH, GDF5, GEMIN2, GFI1,
GGA3, GGCT, GINM1, GINS1, GIT2, GLRX3, GLYATL2, GNAS, GNPDA1, GOLM1, GPD1L, GPLD1, GPN3, GRB10, GREM1, GRN, GSC, GSTA4, GSTM4, GSTO2, GSTZ1, GSX1, GTF3C2, GTF3C3, GUSB,
GXYLT1, GYG1, GYPA, H2AZ1, H3BML4_HUMAN, H3BN98_HUMAN, H6PD, HABP2, HACD1, HADH, HADHB, HAPLN1, HAUS1, HAUS7, HAX1, HBA1, HBA2, HBB, HBG1, HBG2, HCK, HEG1, HELZ, HEMGN, HERC3,
HERPUD1, HEXIM2, HGFAC, HHEX, HIGD1A, HK2, HLCS, HMGCL, HMGN1, HMGN5, HMGXB3, HNRNPA1, HNRNPC, HNRNPF, HOXA9, HP, HPX, HRC, HRG, HRH4, HSD17B11, HSD17B2, HSPA5, HSPB1, HSPB6,
HSPG2, HSPH1, HTN1, HTN3, HTRA1, HYOU1, ICAM1, ICAM2, ICAM3, ICE2, ICOSLG, IDI1, IDI2, IDNK, IFI16, IFI44L, IFRD2, IFT25, IFT46, IGF2, IGFALS, IGFBP2, IGFBP3, IGFBP5, IGFBP6,
IGFBP7, IGFN1, IHH, IKZF1, IL11, IL15, IL1RN, IL23R, IL33R, IL6ST, ILRUN, ING3, INMT, INO80C, INO80Cp, IP6K1, IPO5, IQCB1, IQGAP1, IRS1, IST1, ITGA1, ITGA11, ITGA2B, ITGA7,
ITGB1, ITGB1BP2, ITGB2, ITGB3, ITGB3BP, ITGB4, ITGB6, ITIH1, ITIH2, ITIH3, ITIH4, ITSN1, ITSN2, JADE2, JADE3, JAG1, JAG2, JAM2, JAML, JCHAIN, JKAMP, JOSD1, JSRP1, KALRN, KANK1,
KARS1, KAT6A, KAT6B, KCNA3, KCNA4, KCNIP2, KCNJ12, KCTD2, KCTD20, KDM3B, KDM5D, KEAP1, KERA, KHSRP, KIAA0232, KIF14, KIT, KLHDC10, KLHL3, KLHL41, KLKB1, KLRG1, KNG1, KNTC1, KPNA1,
KPNA2, KRCC1, KRR1, KTN1, L1CAM, LAMA2, LAMB1, LAMC1, LAMP1, LAMP2, LANCL1, LAPTM4A, LAPTM5, LARP4, LARS2, LAS1L, LAT, LCAT, LCMT1, LCN2, LCOR, LDB3, LDHA, LDLR, LEPR,
LEPROT, LGALS3BP, LIMS1, LIPG, LIPT1, LLPH, LMBRD1, LMOD2, LMOD3, LPAR4, LPGAT1, LPIN1, LPIN2, LRG1, LRP1, LRP5, LRRFIP2, LSM5, LSMEM1, LTC4S, LTF, LTN1, LUM, LYPLA1, LYPLAL1,
LYVE1, MACROH2A1, MAD2L1, MAD2L1BP, MAFB, MAGEA3, MAGED1, MAGED2, MAMSTR, MAN2A1, MANBAL, MAP2K6, MAP2K7, MAP3K4, MAP3K8, MAP4K3, MAP7D1, MAPK12, MAPK6, MAPKBP1, MARCO, MASP1, MATN3, MB, MBIP,
MBL2, MBTPS1, MCCC1, MCM2, MDGA1, MDK, MECP2, MED12, MED24, MED30, MEF2A, MEF2B, MEF2C, MEGF8, MELK, MEMO1, MEPE, MERTK, MESD, METAP1, MEX3C, MFAP4, MFAP5, MFN2, MIA3,
MID1IP1, MIER1, MIF4GD, MINPP1, MIPOL1, MLC1, MLEC, MLF1, MLL4_HUMAN, MLLT11, MMADHC, MMRN1, MMRN2, MORC3, MORF4L2, MPC1, MPHOSPH6, MPO, MPST, MRPL1, MRPL19, MRPL20, MRPL24, MRPL28, MRPL35,
MRPL37, MRPL46, MRPL49, MRPS27, MRPS30, MRPS7, MRRF, MS4A3, MS4A6A, MSS51, MST1, MSTN, MSX2, MTERF2, MTFP1, MTFR1, MTMR6, MTRES1, MUSTN1, MYADM, MYBPC1, MYBPC2, MYBPH, MYDGF, MYEF2,
MYF5, MYF6, MYH1, MYH13, MYH2, MYH3, MYH4, MYH7, MYH8, MYL1, MYL12A, MYL2, MYL3, MYL4, MYL6B, MYLIP, MYLK2, MYO10, MYO18B, MYOD1, MYOG, MYOM1, MYOM3, MYOT, MYOZ2,
MYPN, MZF1, NAA15, NABP1, NAE1, NALCN, NARF, NBR1, NCAM1, NCAPD2, NCAPD3, NCAPH, NCKIPSD, NCOA1, NCOA6, NCSTN, NDFIP2, NDUFA5, NDUFA6, NDUFA9, NDUFAF4, NECAB3, NECTIN1, NEDD4, NEK1,
NEO1, NEU3, NEURL2, NFATC3, NFIA, NFU1, NGDN, NHEJ1, NID2, NIFK, NIN, NIPA1, NIPSNAP3A, NKX1-1, NKX1-2, NLRX1, NMD3, NNT, NOLC1, NOS1, NOS2, NOTCH4, NPEPPS, NPIPB3, NPM1,
NR1D1, NR4A1, NR4A3, NRAP, NRAS, NRCAM, NRP1, NSA2, NSMCE2, NSMCE3, NTHL1, NTRK2, NUDT1, NUDT6, NUP160, NUP188, NUP205, NUP35, NUP62CL, NUP93, NUSAP1, NXT2, OGDH, OGN, OLFM1,
OMD, OPTC, ORAI1, ORM1, ORM2, OSER1, OSTF1, OSTN, P2RX6, P2RY14, PALMD, PALS1, PAMR1, PANK1, PANX1, PAPSS2, PARP11, PARP4, PARP8, PARVB, PASK, PATL1, PCBD2, PCGF5, PCLAF,
PCMTD1, PCNA, PCSK1N, PCYOX1, PDCD11, PDE11A, PDE4DIP, PDE5A, PDE7A, PDLIM3, PDLIM4, PDXDC1, PFKFB3, PGA4, PGLYRP1, PGLYRP2, PGM1, PHEX, PHF21A, PHF3, PHF6, PHKG1, PHOSPHO2, PHTF2, PHYHIP,
PICALM, PIEZO1, PIGR, PIK3R1, PKIA, PLA2G4C, PLAC8, PLAGL2, PLD1, PLEKHM2, PLGLB1, PLGLB2, PLTP, PLXDC2, PLXNA1, PLXNA2, PLXNA3, PLXNB1, PLXND1, PML, PMM1, PMPCA, PNPLA8, POC5, POFUT1,
POLD3, POLR2C, POLR2J, POLR2L, POLR3GL, POMP, PON1, PON3, POP1, POPDC3, POSTN, POU5F2, POU6F1, PPA2, PPARG, PPARGC1A, PPDPFL, PPIE, PPIL4, PPIP5K1, PPM1F, PPM1G, PPP1CC, PPP1R1C, PPP1R3A,
PPP2CA, PPP2R3C, PPP2R5C, PPP2R5D, PPWD1, PRADC1, PRDX6, PRECSIT, PREPL, PREX2, PRG2, PRG4, PRIM1, PRKAA2, PRKAG3, PRKN, PROC, PROS1, PRR13, PRRC1, PSG4, PSG6, PSMA1, PSMA3, PSMA6,
PSMB5, PSMC1, PSMC5, PSMD5, PSMD6, PSME4, PSMG2, PTDSS1, PTGDS, PTN, PTP4A2, PTP4A3, PTPN21, PTPRF, PTPRG, PTPRJ, PTPRM, PTPRS, PTPRU, PTPRZ1, PUM1, PUM3, PVR, PWP1, PXDN,
PZP, QSOX1, QTMAN, R3HDM1, RAB21, RAB34, RAB3GAP1, RAB3IL1, RABEPK, RABGGTB, RABL3, RAD1, RAD21, RALBP1, RAN, RANGRF, RARA, RASIP1, RASSF2, RBBP4, RBBP6, RBM10, RBM34, RCAN3, RCOR1,
RELA, REV1, REV3L, REXO2, RFTN1, RGP1, RGS1, RHAG, RHCE, RHD, RIC1, RIDA, RILP, RIMS3, RIPOR2, RNASE4, RNF10, RNF13, RNF144A, RNF144B, ROBO4, ROMO1, RORC, RPE, RPL15,
RPL34, RPL35A, RPL36AL, RPL4, RPL7, RPP38, RPS13, RPS29, RPS5, RPS6KA3, RPUSD3, RRAD, RRAS2, RRM1, RRP1B, RRS1, RSL24D1, RSRC1, RTN4, RUBCN, RUNX2, RUVBL1, RUVBL2, RYR1, RYR3,
S100A8, SAA4, SACK1G, SAFB2, SART3, SAT1, SCAP, SCARF1, SCHIP1, SCN1B, SCN4A, SCN7A, SCRIB, SCRN1, SDE2, SDHAF3, SDHC, SDHD, SEC11A, SEC24C, SEC61A1, SEH1L, SELENOP, SELENOW, SELL,
SEMA4B, SEPTIN2, SEPTIN6, SEPTIN8, SERPINA1, SERPINA10, SERPINA3, SERPINA4, SERPINA5, SERPINA6, SERPINA7, SERPINB10, SERPINB4, SERPINB9, SERPINC1, SERPIND1, SERPINF1, SERPINF2, SERPING1, SERPINH1, SERTAD2, SETDB1, SEZ6L2, SF1, SF3B3,
SFPQ, SGCA, SGCB, SGCD, SGCZ, SGF29, SH3BGRL, SH3GLB1, SH3GLB2, SHBG, SHH, SHISA4, SHMT1, SHOX, SIGLEC12, SIGLEC9, SINHCAF, SIRPA, SIRPB1, SLA, SLC14A1, SLC16A12, SLC19A2, SLC24A3, SLC25A26,
SLC25A3, SLC2A1, SLC2A3, SLC2A4RG, SLC2A9, SLC31A1, SLC35D1, SLC36A4, SLC39A14, SLC3A2, SLC41A1, SLC4A4, SLC4A7, SLC7A2, SLC9A6, SLFN11, SLIRP, SLK, SLN, SMAP1, SMC1A, SMG7, SMIM13, SMIM20, SMN1,
SMN2, SMPX, SMYD1, SNAP25, SNRPA1, SNRPG, SNTB1, SNX17, SNX19, SOCS3, SOD3, SORBS1, SOSTDC1, SP2, SPANXC, SPARCL1, SPCS2, SPG21, SPIDR, SPP2, SPRR3, SPTB, SPTBN1, SPTSSA, SRL,
SRP9, SRPK3, SRSF2, SSB, SSPN, SSU72, SSX3, STAC3, STARD8, STIL, STK4, STOM, STX4, SUB1, SUCLG1, SULT1B1, SUMO2, SUMO3, SUPT6H, SUSD2, SUSD6, SUV39H2, SUZ12, SYNE1, SYNM,
SYNPO, SYNPO2, SYPL2, SYT11, SYVN1, TACC1, TACC2, TAF3, TAFAZZIN, TAGLN2, TAL1, TARM1, TAS2R14, TASOR, TATDN1, TATDN2, TBC1D22B, TBC1D5, TBCB, TBX1, TCAP, TCF12, TCN1, TDRD9, TF,
TFPI, TFRC, TGFB1, THBS1, THOC1, THRSP, TIMM10B, TIMM17A, TIMM44, TIMP1, TLN2, TLR1, TLX1, TLX2, TM4SF1, TM4SF19, TM9SF3, TM9SF4, TMED10, TMED5, TMEM101, TMEM131, TMEM139, TMEM150A, TMEM187,
TMEM230, TMEM242, TMEM41B, TMEM52, TMEM94, TMOD4, TMX3, TNC, TNFRSF18, TNFSF11, TNIP1, TNKS2, TNMD, TNN, TNNC1, TNNC2, TNNI1, TNNI2, TNNT1, TNNT3, TNR, TOMM20, TOMM6, TOPBP1, TP53BP1,
TP63, TPD52L1, TPI1, TPM3, TPMT, TRAM2, TRAPPC3, TRDN, TRIB2, TRIM14, TRIM55, TRIM63, TRIM7, TRIP12, TRMT5, TRNT1, TRPM2, TSC1, TSFM, TSPAN33, TSR3, TTC19, TTC9, TTLL12, TTLL4,
TTN, TTR, TUBA1C, TUBA8, TUT4, TUT7, TVP23B, TXLNA, TXLNB, TXNDC9, TYMS, UBA6, UBAP2L, UBE2B, UBE2D1, UBE2D2, UBE2D3, UBE2K, UBE2V2, UBE3C, UBE3D, UBE4A, UBE4B, UBFD1, UBXN4,
UCP2, UCP3, UFM1, UGP2, UGT2B10, UPF1, UQCR10, UQCRC1, URB2, UROD, USE1, USO1, USP10, USP38, USP45, USP6NL, USP8, UTP11, UTP14C, VAMP1, VAMP4, VASN, VCAM1, VDAC1, VENTX,
VGLL2, VGLL4, VIT, VLDLR, VNN1, VNN2, VTN, VWF, WAPL, WASF1, WASHC5, WDR43, WTAP, WWP1, WWP2, XG, XIRP1, XIRP2, XPO4, XRCC4, XRCC5, XRCC6, YAF2, YARS1, YBX1,
YIPF7, YPEL3, YWHAZ, ZC3H3, ZC3H7A, ZCCHC2, ZDHHC17, ZFP37, ZFR, ZFYVE21, ZNF106, ZNF114, ZNF142, ZNF16, ZNF189, ZNF224, ZNF24, ZNF253, ZNF256, ZNF257, ZNF326, ZNF33A, ZNF471, ZNF511, ZNF516,
ZNF581, ZNF592, ZNG1A, ZSCAN30, ZSCAN9
